synaptic signaling via neuropeptide
Homo sapiens, SynGO expert annotations, shown on human orthologs

Identifier: GO:0099538
Parent terms: under synaptic signaling

Genes annotated directly (8):
- CCK (cholecystokinin): (Intact tissue, Antagonist / agonist, radioisotope assay evidence) PMID 18088282
- NPPA (natriuretic peptide A): (Cultured neurons, Over-expression, Antagonist / agonist, Whole-cell patch clamp) PMID 24060848
- NPY (neuropeptide Y): (Intact tissue, Cultured neurons, Antagonist / agonist, Whole-cell patch clamp) PMID 22190627
- NPY1R (neuropeptide Y receptor Y1): (Cultured neurons, Antagonist / agonist, Enzyme assay) PMID 11677256
- NPY2R (neuropeptide Y receptor Y2): (Cultured neurons, Antagonist / agonist, Enzyme assay) PMID 11677256
- NPY5R (neuropeptide Y receptor Y5): (Cultured neurons, Antagonist / agonist, Whole-cell patch clamp) PMID 22190627
- PENK (proenkephalin): (Intact tissue, Over-expression, Radioimmunoassay) PMID 355888
- VGF (VGF nerve growth factor inducible): (Cultured neurons, Antagonist / agonist, Whole-cell patch clamp) PMID 14645472
